Organism: Homo sapiens
Source: Harmonizome dataset Phosphosite Textmining Biological Term Annotations
Set type: biological term
Association: protein-biological term associations by occurrence of biological term in abstracts of publications describing phosphosite on protein
Measurement: association by text-mining

Genes (88):
AKAP12, AKT1, AKT2, ALK, ARHGAP35, BRAF, CCND1, CDC6, CDK1, CDK2, CDKN1B, CEACAM1, CHEK1, CHEK2, CREB1, CREM, CYLD, DEPTOR, DLG4, EGFR, EIF4E, EIF4G1, ELAVL1, ELK1, ELK4,
EPOR, ERBB2, ERF, EWSR1, FGF2, FGFR3, FHIT, FLNA, FOS, GJA1, GORASP1, GSK3B, H3C1, HDGF, HMGN1, HSF1, HSPB1, IGF1R, IKBKB, INSR, JUN, KIT, MAP2K1, MAPK1, MAPK14,
MAPK3, MKNK1, MKNK2, MTOR, MXD1, MYC, NFKB2, NFKBIA, NOS1, NR4A1, PDCD4, PGR, PIMREG, PLCB1, PML, RAF1, RB1, RPS6, RPS6KA1, RPS6KA5, RPS6KB1, RPS6KB2, RPTOR, RRN3, SFPQ,
SGK3, SHC1, SIRPA, SMAD1, SMAD2, SMAD3, SRC, STAT1, STAT3, STK3, TAB1, TP53, ZFP36

Set: mitogens
